Organism: Aspergillus nidulans FGSC A4
Source: Gene Ontology annotations
Aspect: molecular function
Evidence codes: IBA biological aspect of ancestor

Genes annotated directly (1):
- ANIA_07488 (agmatinase): enables, IBA

GO term: guanidinobutyrase activity
Catalysis of the reaction: 4-guanidinobutanoate + H2O = 4-aminobutanoate + urea.
Identifier: GO:0047971
Parent terms: is a hydrolase activity, acting on carbon-nitrogen (but not peptide) bonds, in linear amidines
